Organism: Homo sapiens
Source: miEAA, NPInter mature

microRNAs (31):
- hsa-miR-1-3p
- hsa-miR-10b-3p
- hsa-miR-1245a
- hsa-miR-1258
- hsa-miR-1275
- hsa-miR-204-5p
- hsa-miR-206
- hsa-miR-211-5p
- hsa-miR-216b-5p
- hsa-miR-30a-3p
- hsa-miR-30d-3p
- hsa-miR-30e-3p
- hsa-miR-3139
- hsa-miR-3182
- hsa-miR-331-3p
- hsa-miR-335-3p
- hsa-miR-373-3p
- hsa-miR-380-3p
- hsa-miR-382-3p
- hsa-miR-4271
- hsa-miR-452-3p
- hsa-miR-511-5p
- hsa-miR-548q
- hsa-miR-563
- hsa-miR-613
- hsa-miR-615-3p
- hsa-miR-616-3p
- hsa-miR-625-3p
- hsa-miR-653-5p
- hsa-miR-708-3p
- hsa-miR-921

microRNA set: COCH
